norgestimate
Homo sapiens, Harmonizome dataset CTD Gene-Chemical Interactions

Link: http://ctdbase.org/detail.go?type=chem&acc=C017576
Set type: chemical
Association: gene-chemical associations by manual literature curation
Measurement: association by literature curation

Genes (19):
ABCC2, AR, CRP, CYP1A2, CYP2C19, F7, F8, FGA, FGB, FGG, PGR, PLAT, PLG, PROC, PROS1, SERPINA6, SERPINA7, SERPINC1, SHBG
